SPIB (Spi-B transcription factor)
Homo sapiens, RegNetwork

Targets (14):
- IRF4 (interferon regulatory factor 4)
- CEBPB (CCAAT enhancer binding protein beta)
- CREBBP (CREB binding lysine acetyltransferase)
- RB1 (RB transcriptional corepressor 1)
- MAPK3 (mitogen-activated protein kinase 3)
- SPIB (Spi-B transcription factor)
- JUN (Jun proto-oncogene, AP-1 transcription factor subunit)
- SPI1 (Spi-1 proto-oncogene)
- TBP (TATA-box binding protein)
- CSNK2A2 (casein kinase 2 alpha 2)
- MAPK8 (mitogen-activated protein kinase 8)
- CSNK2A1 (casein kinase 2 alpha 1)
- CD40 (CD40 molecule)
- IRF7 (interferon regulatory factor 7)
